GO term: mRNA cap binding
Species: Mus musculus
Database: Gene Ontology annotations
Description: Binding to a 7-methylguanosine (m7G) group or derivative located at the 5' end of an mRNA molecule.
Identifier: GO:0098808
Parent terms: is a RNA cap binding; is a mRNA binding
Aspect: molecular function
Evidence codes: IDA direct assay; IEA electronic annotation; ISO sequence orthology; ISS sequence or structural similarity

Genes annotated directly (4):
- Ago2 (argonaute RISC catalytic subunit 2): enables, ISS; IEA; ISO
- Eif4e2 (eukaryotic translation initiation factor 4E member 2): enables, ISO
- Eif4e (eukaryotic translation initiation factor 4E): enables, IDA PMID:11500381; IEA; ISO
- Eif3d (eukaryotic translation initiation factor 3, subunit D): enables, ISS; IEA; ISO
